N6-(1,2-dicarboxyethyl)AMP AMP-lyase (fumarate-forming) activity
Xenopus tropicalis, Gene Ontology annotations

Catalysis of the reaction: N6-(1,2-dicarboxyethyl)AMP = fumarate + AMP.

Identifier: GO:0004018
Parent terms: is a amidine-lyase activity
Aspect: molecular function
Evidence codes: IBA biological aspect of ancestor; IEA electronic annotation

Genes annotated directly (1):
- adsl (adenylosuccinate lyase): enables, IEA; IBA
